Gene set: histone methyltransferase complex
Species: Homo sapiens
Database: Harmonizome dataset GO Cellular Component Annotations 2015
Description: A multimeric complex that is able to catalyze the addition of methyl groups to histone proteins. (Gene Ontology, GO_0035097)
Link: http://amigo.geneontology.org/amigo/term/GO:0035097
Set type: cellular component

Genes (67):
ACTB, AEBP2, ASH2L, BACC1, CBX5, CHD8, CXXC1, DPY30, E2F6, EED, EZH1, EZH2, HCFC1, HDAC2, HDAC9, INO80C, JARID2, KANSL1, KAT8, KDM6A, KMT2A, KMT2B, KMT2C, KMT2D, KMT2E,
LAS1L, MACROH2A1, MACROH2A2, MAX, MCRS1, MEN1, MGA, MTF2, NCOA6, OGT, PAGR1, PAXIP1, PELP1, PHF1, PHF19, PHF20, PPP1CA, PPP1CB, PPP1CC, PRPF31, RBBP4, RBBP5, RBBP7, RNF2, RUVBL1,
RUVBL2, SENP3, SETD1A, SETD1B, SIRT1, STK38, SUZ12, TAF1, TAF4, TAF6, TAF7, TAF9, TEX10, TRIM37, WDR5, WDR82, ZNF335
